positive regulation of defense response (GO:0031349)
Caenorhabditis elegans, WormEnrichr library GO Biological Process AutoRIF

Set type: genes linked to the term through PubMed papers that mention both

Genes (9):
- tir-1 (ADP-ribosyl cyclase/cyclic ADP-ribose hydrolase;NAD(+) hydrolase tir-1;Sterile alpha and TIR motif-containing protein 1)
- pdk-1 (3-phosphoinositide-dependent protein kinase 1)
- wwp-1 (E3 ubiquitin-protein ligase wwp-1)
- nipi-4 (Protein nipi-4)
- tpa-1 (Protein kinase C-like 1)
- nlp-29 (QWGYGGY-amide)
- daf-2 (Insulin-like receptor subunit beta;Protein kinase domain-containing protein;receptor protein-tyrosine kinase)
- skn-1 (BZIP domain-containing protein;Protein skinhead-1)
- daf-16 (Forkhead box protein O)
